Organism: Schizosaccharomyces pombe
Source: PomBase single-locus phenotype annotations

Genes whose perturbation gives this phenotype (1):
- pat1 (serine/threonine protein kinase Ran1/Pat1): pat1-114 (amino_acid_mutation, Not assayed or wild type, microscopy) PMID:15298676

Phenotype: G2-exit meiosis with abolished premeiotic DNA replication
A cellular process phenotype in which cells in the G2 phase of the mitotic cell cycle undergo meiotic nuclear divisions, and premeiotic DNA replication does not occur. In these cells, sister chromatids precociously segregate at the first meiotic nuclear division. Normally, upon nitrogen starvation cells arrest the mitotic cell in G1 phase, and then proceed into conjugation, premeiotic DNA replication and meiosis.
Identifier: FYPO:0004990
Synonyms: G2-exit meiotic nuclear division with abolished premeiotic DNA replication
Parent terms: is a abnormal meiotic cell cycle; is a abolished premeiotic DNA replication
